Organism: Xenopus tropicalis
Source: Gene Ontology annotations
Aspect: molecular function
Evidence codes: IEA electronic annotation

Genes annotated directly (3):
- pmpcb: enables, IEA
- sec11a: enables, IEA
- sec11c: enables, IEA

GO term: signal peptidase activity
An endopeptidase that cleaves a hydrophobic, N-terminal signal or leader sequences from mitochondrial, secreted and periplasmic proteins.
Identifier: GO:0009003
Parent terms: is a endopeptidase activity
